Organism: Gallus gallus
Source: Gene Ontology annotations
Aspect: molecular function
Evidence codes: ISS sequence or structural similarity

Genes annotated directly (1):
- LOC423176 (astacin like metalloendopeptidase 1): enables, ISS PMID:22472438

GO term: glutamic-type peptidase activity
Catalysis of the hydrolysis of peptide bonds in a polypeptide chain by a mechanism involving a glutamate/glutamine catalytic dyad.
Identifier: GO:0070002
Parent terms: is a peptidase activity
